Streptomyces sp. SPB074: curated Gene Ontology annotations
Source: UniProt-GOA
Evidence codes: ISS sequence or structural similarity

magnesium ion binding (molecular function, GO:0000287)
- SSBG_02010 (D-galactonate dehydratase family member SSBG_02010): enables, ISS
